microRNA: mmu-miR-7657-3p
Species: Mus musculus
Database: DIANA-TarBase v9

Targets supported by HITS-CLIP (15):
Golph3 Top2a Adam9 Kmt2a Iqgap1 Lyst Brd2 Il12rb2 Rgp1 Ash1l Cdc42se1 Tnrc6a Errfi1 Foxo3 Ece1
